# glycogen metabolic process (GO:0005977)

Organism: Saccharomyces cerevisiae
Source: YeastEnrichr library GO Biological Process 2018
Set type: genes annotated to a Gene Ontology biological process

Genes (23):
GIP2, PGM2, BMH1, YHL012W, PPG1, SGA1, GLG2, GLG1, UGP1, PGM1, GLC3, AAP1, YPI1, GPH1, GDB1, GSY1, GSY2, SHP1, REG1, BMH2, GLC7, GLC8, GAC1
